Gene list: Growth delay
Species: Homo sapiens
Database: Enrichr library DisGeNET
Set type: genes associated with a disease
Resource: https://www.disgenet.org

Genes (168):
ABCD4, ACACA, ACTB, ACTG1, ADSL, AGK, ALOX12B, ALOXE3, ANTXR1, AP1S1, ATP6V0A4, AVP, BCOR, BRAF, CAMKMT, CC2D2A, CD55, CLCN7, CLP1, CLPB, COG4, COL7A1, CTNS, CYB5R3, CYP11B2,
CYP19A1, CYP27B1, CYP2R1, DCHS1, DGUOK, DPYD, DPYS, DSG1, DST, DUOXA2, EIF2S3, ELAC2, ELP1, EPG5, EXOSC3, FANCB, FANCM, FAR1, FARS2, FAT4, FBXL4, FOXG1, FOXRED1, FTCD, G6PC3,
GLYCTK, GNAS, GUCY2D, HADH, HIC1, HLCS, HMOX1, HTRA2, IL21, IYD, KIF7, KRAS, KRT14, KRT5, LIAS, LIG4, LINS1, LIPA, LMNA, LPIN2, LRBA, MALT1, MAN2B1, MASP1, MMUT,
MOCS1, MOCS2, MPLKIP, MRPS22, MYMK, MYO5B, NAA10, NDST1, NDUFA1, NDUFA11, NDUFAF1, NDUFAF2, NDUFAF3, NDUFAF4, NDUFAF5, NDUFB3, NDUFB9, NDUFS1, NDUFS2, NDUFS3, NDUFS4, NDUFS6, NDUFV1, NDUFV2, NEXMIF,
NHEJ1, NHP2, NKX2-5, NLRP1, NLRP3, NPHP1, NPHP4, NPHS1, NUBPL, NUP214, OFD1, PAFAH1B1, PAH, PAX8, PHGDH, PHKA2, PHKG2, PIGO, PIGY, PNPT1, PPM1B, PREPL, PRPS1, RAD51, RBBP8,
RBCK1, RECQL4, RPGRIP1L, RPL5, RPS10, SAR1B, SH3PXD2B, SIN3A, SLC10A2, SLC17A5, SLC25A13, SLC26A3, SLC34A3, SLC3A1, SLC4A4, SLC5A5, SMG9, SNX10, SPR, STING1, SUCLG1, TAFAZZIN, TAT, TBR1, TCIRG1,
THRA, TIMMDC1, TMEM126B, TMEM237, TMEM67, TNFSF11, TRHR, TSPYL1, UBE3B, UQCC3, VDR, WFS1, WNT4, XRCC2, XRCC4, YARS2, YWHAE, ZBTB24
